Disease: biotinidase deficiency
Species: Mus musculus
Database: Rat Genome Database disease ontology annotations
Description: A multiple carboxylase deficiency that involves a deficiency in biotinidase as the body is not able to use biotin and results in biotin deficiency, and has material basis in homozygous or compound heterozygous mutation in the BTD gene on chromosome 3p25.
Identifier: DOID:856
Synonyms: biotinidase deficiencies; BTD deficiencies; BTD deficiency; BTD-RELATED CONDITION; deficiency of biotinidase; juvenile-onset multiple carboxylase deficiency
Parent terms: is a autosomal recessive disease; is a multiple carboxylase deficiency
Child terms with annotated genes: biotin deficiency (1)
Evidence codes: IAGP association of genotype and phenotype; ISO sequence orthology

Genes annotated directly (2):
- Btd (biotinidase): IAGP from MouseDO; ISO from CTD; ISO from OMIM; 1 more
- Mlkl (mixed lineage kinase domain-like): ISO from ClinVar PMID:25741868
